Organism: Homo sapiens
Source: Probes & Drugs

Targets (4):
- PDK2 (pyruvate dehydrogenase kinase 2): cellular pActivity 6.87
- PDK4 (pyruvate dehydrogenase kinase 4): cellular pActivity 5.06
- PDK3 (pyruvate dehydrogenase kinase 3): cellular pActivity 6.34
- PDK1 (pyruvate dehydrogenase kinase 1): cellular pActivity 6.96

Compound: PDK-IN-3
